GO term: porphyrin-containing compound metabolic process
Species: Xenopus laevis
Database: Gene Ontology annotations
Description: The chemical reactions and pathways involving any member of a large group of derivatives or analogs of porphyrin. Porphyrins consists of a ring of four pyrrole nuclei linked each to the next at their alpha positions through a methine group.
Identifier: GO:0006778
Parent terms: is a tetrapyrrole metabolic process
Child terms with annotated genes: porphyrin-containing compound biosynthetic process (15); porphyrin-containing compound catabolic process (4); heme metabolic process (15); uroporphyrinogen III metabolic process (2)
Aspect: biological process
Evidence codes: IEA electronic annotation

Genes annotated directly: acts upstream of or within, IEA (6):
- alas1.L (5'-aminolevulinate synthase 1 L homeolog)
- alas1.S (5'-aminolevulinate synthase 1 S homeolog)
- alas2.L (5'-aminolevulinate synthase 2 L homeolog)
- alas2.S (5'-aminolevulinate synthase 2 S homeolog)
- urod.L (uroporphyrinogen decarboxylase L homeolog)
- urod.S (uroporphyrinogen decarboxylase S homeolog)

Further genes annotated to more specific terms (18):
- uros.S (uroporphyrinogen III synthase S homeolog)
- hmbs.2.S (hydroxymethylbilane synthase, gene 2 S homeolog)
- cox10.S (cytochrome c oxidase assembly factor heme A:farnesyltransferase COX10 S homeolog)
- rsad1.L (radical S-adenosyl methionine domain containing 1 L homeolog)
- cox10.L (cytochrome c oxidase assembly factor heme A:farnesyltransferase COX10 L homeolog)
- hmbs.L (hydroxymethylbilane synthase L homeolog)
- fech.L (ferrochelatase L homeolog)
- bdh2.L (3-hydroxybutyrate dehydrogenase 2 L homeolog)
- blvra.L (biliverdin reductase A L homeolog)
- flvcr1.S (FLVCR choline and heme transporter 1 S homeolog)
- hmox2.S (heme oxygenase 2 S homeolog)
- hmox1.L (heme oxygenase 1 L homeolog)
- cox15.S (cytochrome c oxidase assembly homolog COX15 S homeolog)
- fech.S (ferrochelatase S homeolog)
- hmox1.S (heme oxygenase 1 S homeolog)
- uros.L (uroporphyrinogen III synthase L homeolog)
- flvcr1.L (FLVCR choline and heme transporter 1 L homeolog)
- ppox.L (protoporphyrinogen oxidase L homeolog)
